Organism: Homo sapiens
Source: Harmonizome dataset Reactome Pathways 2024
Set type: pathway
Association: protein-pathway associations from curated pathways
Measurement: association by literature curation

Genes (13):
- NRG3 (neuregulin 3)
- EGF (epidermal growth factor)
- NRG2 (neuregulin 2)
- ERBB4 (erb-b2 receptor tyrosine kinase 4)
- EREG (epiregulin)
- PTK6 (protein tyrosine kinase 6)
- ERBB3 (erb-b2 receptor tyrosine kinase 3)
- ERBB2 (erb-b2 receptor tyrosine kinase 2)
- HBEGF (heparin binding EGF like growth factor)
- NRG1 (neuregulin 1)
- BTC (betacellulin)
- EGFR (epidermal growth factor receptor)
- NRG4 (neuregulin 4)

Gene set: ERBB2 Activates PTK6 Signaling
Link: https://reactome.org/PathwayBrowser/#/R-HSA-8847993
